# Alopecia-intellectual disability syndrome ORPHA:2850

Organism: Homo sapiens
Source: Enrichr library Orphanet Augmented 2021
Set type: genes associated with a disease
Resource: http://www.orphadata.org/

Genes (103):
- ADGRG6 (adhesion G protein-coupled receptor G6)
- AGRN (agrin)
- AHSG (alpha 2-HS glycoprotein)
- AJUBA (ajuba LIM protein)
- AMBP (alpha-1-microglobulin/bikunin precursor)
- AMOTL2 (angiomotin like 2)
- ANGPTL8 (angiopoietin like 8)
- APOC3 (apolipoprotein C3)
- ARHGEF16 (Rho guanine nucleotide exchange factor 16)
- ASS1 (argininosuccinate synthase 1)
- BCAM (basal cell adhesion molecule (Lutheran blood group))
- BCAR1 (BCAR1 scaffold protein, Cas family member)
- BOK (BCL2 family apoptosis regulator BOK)
- C11orf52 (chromosome 11 open reading frame 52)
- CAMSAP3 (calmodulin regulated spectrin associated protein family member 3)
- CARD10 (caspase recruitment domain family member 10)
- CASKIN2 (CASK interacting protein 2)
- CBLC (Cbl proto-oncogene C)
- CEP170B (centrosomal protein 170B)
- CGN (cingulin)
- CLDN1 (claudin 1)
- CNOT12 (CCR4-NOT transcription complex subunit 12)
- CTNND1 (catenin delta 1)
- DAB2IP (DAB2 interacting protein)
- DAG1 (dystroglycan 1)
- DDR1 (discoidin domain receptor tyrosine kinase 1)
- DHCR24 (24-dehydrocholesterol reductase)
- DHCR7 (7-dehydrocholesterol reductase)
- DSP (desmoplakin)
- EFNA1 (ephrin A1)
- EGFR (epidermal growth factor receptor)
- EPB41L4B (erythrocyte membrane protein band 4.1 like 4B)
- EPHA2 (EPH receptor A2)
- EPS8L2 (EPS8 signaling adaptor L2)
- ERBB2 (erb-b2 receptor tyrosine kinase 2)
- ERRFI1 (ERBB receptor feedback inhibitor 1)
- F2 (coagulation factor II, thrombin)
- FETUB (fetuin B)
- FGA (fibrinogen alpha chain)
- FGB (fibrinogen beta chain)
- FGFR3 (fibroblast growth factor receptor 3)
- FGG (fibrinogen gamma chain)
- GOLT1A (golgi transport 1A)
- GPC1 (glypican 1)
- GPR39 (G protein-coupled receptor 39)
- GPRC5C (G protein-coupled receptor class C group 5 member C)
- GRB7 (growth factor receptor bound protein 7)
- HPX (hemopexin)
- IL22RA1 (interleukin 22 receptor subunit alpha 1)
- ITGB6 (integrin subunit beta 6)
- KIAA1217 (KIAA1217)
- KIF12 (kinesin family member 12)
- KRT19 (keratin 19)
- KRT8 (keratin 8)
- LAD1 (ladinin 1)
- LAMA5 (laminin subunit alpha 5)
- LGR4 (leucine rich repeat containing G protein-coupled receptor 4)
- LRP5 (LDL receptor related protein 5)
- LSS (lanosterol synthase)
- MAL2 (mal, T cell differentiation protein 2)
- MAT1A (methionine adenosyltransferase 1A)
- MMP15 (matrix metallopeptidase 15)
- MYO1B (myosin IB)
- NHSL3 (NHS like 3)
- NR0B2 (nuclear receptor subfamily 0 group B member 2)
- NR2F6 (nuclear receptor subfamily 2 group F member 6)
- PACSIN3 (protein kinase C and casein kinase substrate in neurons 3)
- PC (pyruvate carboxylase)
- PCSK9 (proprotein convertase subtilisin/kexin type 9)
- PERP (p53 apoptosis effector related to PMP22)
- PLXNB1 (plexin B1)
- PPIC (peptidylprolyl isomerase C)
- PTPN21 (protein tyrosine phosphatase non-receptor type 21)
- PTPRF (protein tyrosine phosphatase receptor type F)
- PTPRU (protein tyrosine phosphatase receptor type U)
- RAB17 (RAB17, member RAS oncogene family)
- RHBDF1 (rhomboid 5 homolog 1)
- RHOD (ras homolog family member D)
- RIPK4 (receptor interacting serine/threonine kinase 4)
- RNF128 (ring finger protein 128)
- RTKN (rhotekin)
- S100A14 (S100 calcium binding protein A14)
- S100A16 (S100 calcium binding protein A16)
- SAA4 (serum amyloid A4, constitutive)
- SDC1 (syndecan 1)
- SEMA3F (semaphorin 3F)
- SEMA4G (semaphorin 4G)
- SERINC2 (serine incorporator 2)
- SERPINA3 (serpin family A member 3)
- SERPINA4 (serpin family A member 4)
- SERPINA5 (serpin family A member 5)
- SERPINA6 (serpin family A member 6)
- SERPINA7 (serpin family A member 7)
- SHB (SH2 domain containing adaptor protein B)
- SLC44A3 (solute carrier family 44 member 3)
- SOWAHB (sosondowah ankyrin repeat domain family member B)
- SYT7 (synaptotagmin 7)
- TEAD3 (TEA domain transcription factor 3)
- TSKU (tsukushi, small leucine rich proteoglycan)
- UGT1A6 (UDP glucuronosyltransferase family 1 member A6)
- VWA1 (von Willebrand factor A domain containing 1)
- YAP1 (Yes1 associated transcriptional regulator)
- ZDHHC9 (zDHHC palmitoyltransferase 9)
